Gene list: EAF
Species: Homo sapiens
Database: Enrichr library Rare Diseases AutoRIF Gene Lists
Set type: genes associated with a disease
Resource: https://amp.pharm.mssm.edu/geneshot/

Genes (174):
ABCB1, ABRA, ACE, ADO, AFM, AGA, AHR, AIDA, ALB, AMPH, ANGPT1, ANGPT2, ANXA2, APC, ARC, AREG, ARNT, ASL, ATM, BAX, BCHE, BCR, BTC, C2, C3,
C6, CAD, CARS1, CARS2, CASP3, CCL4, CD14, CD2, CD34, CD4, CD68, CDKN1A, CHAD, CNTNAP2, COIL, CYP1A1, DCX, DDT, DEPDC5, DR1, EAF1, EAF2, ECD, EGF, EGFR,
ELL, ELL2, EPO, F5, FABP1, FABP7, FAS, FOXA1, FOXP3, FRY, FST, GAPDH, GCKR, GFAP, GHRH, GSTP1, HBA1, HEXA, HLA-B, HLA-DRB1, HMGB1, HMOX1, HOXC13, HP, ICAM1,
ICE1, IGF2, IGF2R, IL10, INHA, INHBA, INHBB, IRS1, KDR, KIT, KL, KY, LAT, LDAH, LDLR, LGI1, LIF, LOX, LPO, LTF, LYPLAL1, MAF, MAG, MAL, MALL,
MAPK8, MARCO, MBP, MDM2, MED26, MICA, MPO, MSC, MSN, MTOR, MTR, MYB, MYC, NCAN, NEDD9, NES, NMS, NOS2, NOS3, OAT, OMP, PAH, PALM, PCNA, PDF,
PGM2, PNPLA3, POLE, POLK, PON1, PON2, PON3, PPP1R3B, PRL, PTEN, PTGS2, PTH, PTS, RBBP4, RBP2, RBP4, RELA, REN, RHO, RHOA, RUNX2, SCN1A, SCP2, SIRT1, SMOC1,
SOCS1, SREBF1, SRI, STH, STX2, SVIL, TAF7, TBP, TDG, TEF, TEK, TG, TLE5, TNF, TOX, TST, VEGFA, VIP, VIT, WNT11, WNT4, WNT5A, WNT8A, WT1
